Organism: Homo sapiens
Source: Enrichr library TargetScan microRNA 2017
Set type: predicted targets of a microRNA
Resource: http://www.targetscan.org/

Genes (522):
ABCD3, ABCG1, ABHD2, ABLIM2, ACADL, ACADSB, ACVR2B, ADAM22, ADNP, AFF4, AGO4, AGPAT3, AGPAT4, AKIRIN1, AKR7L, ANKRD12, ANKRD34B, ANKS6, ANP32B, ANXA3, AP3S2, APOL6, ARHGAP26, ARID1A, ARL3,
ARL4C, ARPIN-AP3S2, ASH1L, ATP6V0A2, ATXN7L1, B3GALT6, BAK1, BANK1, BCL2L11, BCL2L15, BDH2, BEGAIN, BHLHE22, BHLHE40, BICD2, BMPER, BRD3, BRI3, BRIP1, BTBD9, BUB3, C1orf116, C1QTNF1, C3orf70, C5orf63,
C9orf152, CA5B, CAB39L, CACNA1C, CACNA1E, CACNG2, CADPS2, CALN1, CANT1, CAVIN1, CAVIN2, CBLIF, CCDC170, CCDC184, CCDC186, CCDC198, CCDC59, CCDC6, CCDC93, CCM2L, CCNB2, CCR6, CD244, CD48, CD5L,
CD84, CDC42SE2, CDIN1, CDKAL1, CDKN2B, CDRT4, CGNL1, CHML, CHN2, CHRAC1, CHST6, CKM, CLDN10, CLEC4E, CLEC7A, CLIC5, CNPY1, CNR2, COG3, COTL1, CRCT1, CRISPLD2, CRTAP, CSDE1, CSNK2A2,
CSRNP2, CTTNBP2NL, CXCL12, CYLD, CYP27C1, DAZL, DBP, DCAF7, DCHS2, DDOST, DEAF1, DENND1B, DESI1, DEXI, DGKB, DIXDC1, DLGAP1, DLGAP2, DMXL1, DNAI4, DOCK8-AS1, DOK6, DOT1L, DPH6, DPYSL3,
DSCAM, DYDC2, EBF3, EDAR, EEF2K, EIF4A2, ELAVL3, EPHA4, ERBB2, ETF1, EVI5L, EVPLL, FAM111B, FAM178B, FAM241B, FBXO45, FBXO48, FBXO9, FBXW8, FCGRT, FECH, FEZF2, FGB, FHDC1, FIGNL2,
FLI1, FLT1, FMR1, FNBP1, FOSB, FOXJ3, FOXK1, FOXM1, GABPA, GABRA1, GALNT7, GDI2, GEMIN7, GEN1, GFPT1, GHR, GJB3, GLG1, GLTP, GM2A, GMFB, GNB5, GNG4, GNL3L, GOLGA7B,
GPR26, GPR39, GPSM1, GRAMD2B, GRIP2, GSG1L, GYG2, HDAC4, HDAC8, HEG1, HIPK2, HKDC1, HMGB1, HNRNPA0, HOXA11, HOXD8, HPS1, HPSE, HSF5, HSPA12A, ICE2, IGF2BP1, IGF2BP2, IL12A, IL21R,
IL22, IL22RA1, ILDR2, INAVA, INHBB, IPO8, IQSEC1, IRS1, ITSN1, JADE1, JAM3, JARID2, JMJD8, JSRP1, KATNIP, KAZN, KCNC1, KCNG3, KCNJ16, KCNK1, KCNQ3, KIAA0930, KIAA1143, KIF26B, KLHDC10,
KLLN, KMT2A, KRT24, LAD1, LARP1B, LCN6, LDB3, LDLR, LDLRAD4, LFNG, LGSN, LHFPL5, LILRA5, LIMK2, LIMS1, LIPG, LMNB2, LPAR5, LPIN1, LRATD1, LRCH1, LRRN3, LRRTM1, LSM11, LZIC,
MAB21L2, MAGEA3, MAGEA6, MAML3, MAMLD1, MARCKS, MATCAP1, MAX, MC5R, MED17, MEOX2, MFAP3L, MGA, MGAT2, MGAT3, MIGA1, MIR1915HG, MKLN1, MME, MPRIP, MRO, MRPL42, MRPL57, MSR1, MSTN,
MTPAP, MTRNR2L6, MTRNR2L8, MYOD1, NAB1, NACC2, NAV1, NCOR2, NDE1, NDUFV1, NEK6, NELFB, NELL2, NF2, NFE2L3, NFIB, NFYA, NHLRC3, NKX2-3, NLGN4Y, NPAS3, NPY2R, NRN1, NRXN3, NSD1,
NTRK3, NUF2, NXPE3, OCA2, OCIAD1, ODR4, OGDHL, ONECUT2, ORC4, OXTR, PABIR2, PAK3, PARD3, PBX1, PCSK1, PCSK4, PDCD10, PDK1, PDXK, PEX13, PHF13, PHF24, PHTF1, PHYHIPL, PIGK,
PIK3CD, PIK3CG, PIK3R1, PKD1L1, PLIN4, PLIN5, PLSCR4, PLXNC1, PNMA8A, PNRC2, POLR1E, POU3F1, PPHLN1, PPM1E, PPP1R12B, PRICKLE2, PRKAR2B, PRKCB, PSMG3, PTCD3, PTGER3, PTPN3, PXDN, QKI, RAB3A,
RAB3B, RABEP1, RASSF4, RBBP4, RBFOX2, RBM15B, RBMS2, RBPMS2, RCN1, RECQL5, REEP1, REM1, REPIN1, RETSAT, REXO1L1P, RGS6, RHBDD2, RHOB, RNF144B, RNF170, RNGTT, RPRD1B, RPS6KA1, RPS6KA2, RPS6KC1,
RSL24D1, RUMY1, RUMY2, RUMY4, RUNX1T1, RWDD2A, RXFP3, S1PR3, SAP30L, SAR1B, SART3, SCAI, SCD, SCML4, SCNN1A, SEC24A, SEH1L, SETD7, SF3B3, SFT2D3, SGO1, SHANK2, SIGLEC10, SIK1, SIRAL1,
SLA, SLAMF8, SLC22A3, SLC30A8, SLC35E1, SLC35F2, SLC38A1, SLC5A12, SLC8A2, SLITRK1, SMAD2, SMG5, SMPDL3A, SMPDL3B, SNAPC5, SNX16, SORL1, SOX4, SPAG9, SPANXN1, SPATA13, SRSF1, SSTR2, SSX2IP, STARD13,
STK10, STXBP5L, SUN1, SWSAP1, SYT12, SYT15, SZT2, TAPBPL, TBC1D5, TBX18, TBX2, TCF3, TCP10L2, TECRL, TENM2, TET3, TFAP2A, THUMPD1, TIMP3, TKFC, TMEM132C, TMEM143, TMEM178A, TMEM252, TMEM26,
TMEM33, TMEM47, TMEM97, TMOD2, TMT1A, TNKS, TNNI1, TNRC6A, TOMM20, TP53BP2, TP63, TPPP, TPR, TRAPPC10, TRIM2, TRIM23, TRIM6, TRIM67, TRMT5, TRPC6, TSC22D2, TSEN2, TSPYL6, TTC28, TTC31,
TTC39C, TUBB2B, TVP23C-CDRT4, TWIST1, UBASH3B, UBOX5, UBXN7, UCN2, ULK1, USP1, VASN, VAV2, VCP, VPS35L, VSIG1, WDR1, WDR31, WDR46, WDR48, WDR62, WIPF3, WIPI2, XK, XPO1, YWHAG,
ZBED11, ZBTB33, ZBTB46, ZBTB49, ZBTB7A, ZC3H11A, ZHX3, ZMAT3, ZMYM3, ZNF195, ZNF217, ZNF234, ZNF280B, ZNF282, ZNF430, ZNF701, ZNF709, ZNF791, ZNF831, ZNF837, ZXDC, ZYG11B

Set: hsa-miR-4790-5p
